Transcription factor: CEBPZ (CCAAT enhancer binding protein zeta)
Species: Homo sapiens
Database: ChEA3 tissue library, pancreas
Content: genes co-expressed with the factor in samples of this tissue

Co-expressed genes (300):
RBM27 ABCE1 TBK1 XPO4 ZFR HSPA9 UHMK1 ETF1 MTIF2 KLHL15 FYTTD1 ARMCX5 GNL3 FASTKD2 CHUK VMA21 NOL10 RRN3 ASNSD1 GTF3C3 THAP9 TOMM70 TNPO1 TWF1 MTREX
GFM1 WDR43 ATL2 FAM199X BIRC2 MIOS IMPA1 MATR3 BTBD1 FBXO45 URI1 NANP HBS1L TRAPPC8 RNGTT TRUB1 CSNK1A1 SOCS6 TCEA1 SMU1 DDX50 DDX21 MARCHF7 HSPA4 THAP12
TRIM37 RLIM SPAST CTDSPL2 TYW2 FBXO30 DCLRE1A THUMPD3 EPRS1 TAF13 BLTP3B POLR2B AAGAB NUP58 SLC9A6 GTF3C4 SLC25A32 TBC1D12 DHX15 CUL3 PTPDC1 LARS1 YES1 SDE2 BAG5
DDX18 MYNN BZW1 GNL2 COPS2 RNF14 YRDC AP1AR WDR47 ATG4A OPA1 RHOT1 MFN1 LIN7C CMTR2 SELENOI UBA2 DCAF17 LTN1 XRCC6 VIRMA DHX29 ARMC1 KRR1 STARD7
PIK3R4 HNRNPC EIF2A SYNCRIP INTS2 PPP1R15B HOMER1 CEP120 FAM20B SNX14 CFAP97 PPP4R2 UBQLN1 NUP88 SMIM13 ABHD10 ZZZ3 ANKRD13C SP3 CEBPG AZIN1 EIF3E ZNF304 WDR35 RSL1D1
RANBP6 PM20D2 API5 USP16 GPBP1 CAND1 ZBTB6 AFTPH PRPS1 POLR1F C5orf22 RPRD1A MSANTD4 UTP15 RAD17 XPOT CDV3 EXOC8 NUS1 SGPP1 PRELID3B ZNF267 SLC30A9 CCNT1 MAPRE1
TMX2P1 EFL1 PTPN11 FBXW11 SOCS4 DDX1 STAG1 SHLD3 TBC1D23 PIGA ZNF510 SLC25A46 THAP5 ARK2N UBE3A ZFP91 TARS1 ITCH C2orf69 HSPA14 SS18 ETAA1 ZMPSTE24 CCDC121 DHX9
GZF1 PLEKHF2 NAA15 MTM1 TRIM23 NUP133 NAA50 PRMT9 QRSL1 SRPRB ZFP1 ACAP2 IBTK AMD1 AIMP1 TMED7 BBS12 MTX3 BBS10 POT1 NUDT12 EAF1 COPB1 ZNF24 DENND6A
USP1 TIGD4 HSPA13 SLC71A1 USP38 KLHL12 SHLD2 ORC3 RSL24D1 GABPA PHKA1 MAP3K2 CDC5L CCT8 OAT FOXN2 NOL11 FAF1 ZNF658B ATG5 ZNF639 CUL5 UTP23 PDS5A UTP18
TMEM38B AL022067.1 APPL1 MMGT1 RNF138 OSGIN2 TRMT6 ZC3H15 RINT1 STXBP3 YWHAQ FBXO28 FAM169A ECPAS WAPL SMAD4 SLC25A12 IPO7 RECQL XRN2 RIMOC1 TENT4B FBXL5 ATAD1 UBE2W
ZBTB33 TMEM161B HAPSTR1 BBS7 TAF9B EIF4B SOCS5 SHQ1 ABCD3 IPO11 RBM12 POLR2M AFG3L2 GTPBP10 RNF169 FAM91A1 WDR3 HMGN4 CDC27 MAK16 RPL39 METAP2 PNPLA8 UBR3 DDX20
TSN FAR1 WDR33 ZNF146 CYP51A1 ZNF845 ARCN1 VPS54 ABRAXAS2 PPP4R1 MANEA HTATSF1 INTS8 STEEP1 PSMD1 FEM1B ATR DYNC1LI1 GCFC2 RABGGTB PPP1CB OTUD6B AGGF1 MTMR6 KDM1B
